Organism: Homo sapiens
Source: Orphanet rare diseases and associated genes

Associated genes (1):
- ZC4H2 (zinc finger C4H2-type containing): disease-causing germline mutation(s), PMID:23623388

Disease: Wieacker-Wolff syndrome
Intellectual disability-developmental delay-contractures syndrome, formerly known as Wieacker-Wolff syndrome, is a severe X-linked recessive neurodevelopmental disorder characterized by severe contractures (arthrogryposis) and intellectual disability.
Identifier: ORPHA:3454
Parent terms: is a Multiple congenital anomalies/dysmorphic syndrome-intellectual disability; is a Arthrogryposis multiplex congenita; is a Genetic skeletal muscle disease; is a Genetic multiple congenital anomalies/dysmorphic syndrome-intellectual disability
